Organism: Mus musculus
Source: Alliance of Genome Resources curated wild-type expression
Aspect: anatomical structure

Genes expressed here (2):
- Rarb (retinoic acid receptor, beta): (TS19, RNA in situ) PMID:10842077
- Kit (Kit proto-oncogene receptor tyrosine kinase): (TS24, immunohistochemistry) PMID:10090150

Structure: midgut loop mesenchyme
Identifier: EMAPA:17037
Parent terms: is a midgut mesenchyme; part of midgut loop
